Organism: Homo sapiens
Source: MSigDB 2026.2.Hs, GO cellular component

Members (7):
- GPER1 (G protein-coupled estrogen receptor 1)
- HPCA (hippocalcin)
- NRGN (neurogranin)
- PPP1R9B (protein phosphatase 1 regulatory subunit 9B)
- RGS7BP (regulator of G protein signaling 7 binding protein)
- SRGAP2 (SLIT-ROBO Rho GTPase activating protein 2)
- TACR3 (tachykinin receptor 3)

Gene list: GOCC_DENDRITIC_SPINE_HEAD
dendritic spine head
Exact source: GO:0044327
